# abnormal internode morphology

Organism: Mus musculus
Source: Mouse Genome Informatics, Mammalian Phenotype annotations of single-gene genotypes

any structural anomaly of the intervening axon segment that is located between the juxtaparanodes and is surrounded by a single compact myelin sheath

Genes whose perturbation gives this phenotype (7):
- Cfap276 (cilia and flagella associated protein 276): Cfap276<em1Fuxi>/Cfap276<em1Fuxi> PMID:31199454; Cfap276<em1Fuxi>/Cfap276<+> PMID:31199454; Cfap276<em2.1Fuxi>/Cfap276<+> PMID:32592472; 1 more
- Epb41l3 (erythrocyte membrane protein band 4.1 like 3): Epb41l3<tm1.1Jglt>/Epb41l3<tm1.1Jglt> PMID:21966409
- Hspg2 (perlecan (heparan sulfate proteoglycan 2)): Hspg2<tm1Soni>/Hspg2<tm1Soni> PMID:22449950
- Kel (Kell metallo-endopeptidase): Kel<tm1Slee>/Kel<tm1Slee> PMID:19544475
- Mme (membrane metallo endopeptidase): Mme<tm1Cge>/Mme<tm1Cge> PMID:27588448
- Prx (periaxin): Prx<tm2.1Brp>/Prx<tm2.1Brp> PMID:23022068; Prx<tm1Brp>/Prx<tm1Brp> PMID:23022068
- Xk (X-linked Kx blood group antigen, Kell and VPS13A binding protein): Xk<tm1Ariv>/Xk<tm1Ariv> PMID:24405768

Identifier: MP:0010738
Parent terms: is a abnormal axon morphology
